# Malignant melanoma, metastatic

Organism: Homo sapiens
Source: Enrichr library DisGeNET
Set type: genes associated with a disease
Resource: https://www.disgenet.org

Genes (15):
BRAF, CDK4, CYP1A1, ERBB2, HLA-A, IL15, IL2, KIT, MPG, NME1, NRAS, THBS2, TNF, TP53, TYR
